Set: MBD3 35695185 ChIP-Seq nicBasalRootGanglia Mouse Embryo (part 2 of 2)
Species: Mus musculus
Database: Enrichr library ChEA 2022
Study: PMID:35695185
Set type: target genes near binding peaks of a transcription factor in ChIP experiments
Resource: https://maayanlab.cloud/chea3/

Genes, continued:
Smad7, B4galt6, Zbtb9, Lmnb1, Ngly1, Neurod2, Trmt2a, Vat1, Gpr135, Gjc1, Nek6, Usp35, Nckap5l, Spidr, Acy1, Lypd6b, Uimc1, Tmem14c, Ntng1, Ankrd12, Wiz, Lhfpl2, Tmem178b, Tprn, Exosc8,
Cpeb2, Eid2, Tmem63a, Clptm1l, Arhgef1, Kifc3, Hsdl1, Axin2, Fgd4, Mios, Ptpra, Grm3, Crim1, Rcsd1, Abcc10, Lgr4, Pcsk2, Nsg1, Crmp1, Rab11fip3, Pdzrn4, Rps20, Fbxo10, Aco1, Smc6,
Cox5a, Nat8l, Pepd, Zscan25, Socs7, Wwc1, Snx3, Gnpnat1, Zfc3h1, Mgat5b, Camta1, Tmem60, Thap7, Insyn2a, Riok3, Uhrf1, Col4a1, Acaca, Tet3, Sulf2, Fzd4, Rin3, Ptch1, Grem1, Msantd3,
Rabggta, Myh14, Nudc, Arid1a, Has3, Map3k1, Ralbp1, Slc1a2, Lhx9, Apip, Lrp1, Tlk2, Eps8, Galnt9, Ubtd2, Ubl3, Pdxp, Tceanc, Pdxk, Evi5, Slc7a5, Snrnp200, Necab2, Gas7, Urgcp,
Spag7, Nefm, Foxn3, Zfp30, Slc31a2, Ppm1m, Akt1, Mrpl52, Smyd5, Jmjd1c, Cnot1, Ttll13, Bscl2, Arfgap2, Map6d1, Adap1, Smim26, Ash1l, Otx2, Plaat5, Trim44, Mbd2, Abcg4, Vwa8, Trib1,
Syt7, Aqp3, Hes5, Camta2, Sema4g, Obsl1, Tmem39b, Appl2, Paip1, Plscr3, Khdc4, Mctp1, Sgtb, Rgs17, Snx11, Ptp4a2, Slc16a9, Prmt7, Cad, Lnpk, Psd4, Asb5, Hrh3, Pde8b, Skil,
B3gat2, Pou3f1, Eef2k, Zcchc2, Epb41, Caskin2, Cnr1, Dgkz, M6pr, Rragd, Plekhh3, Kbtbd8, Iqsec1, Dnaja4, Pax6, Slc29a4, Fam131c, Stim2, Celf6, Klhl17, Sptbn1, Faxc, Prkn, Slco5a1, Rab11fip2,
Cbx2, Boc, Mtif2, Ctdspl, Usf2, Mn1, Phf7, Immt, Epb41l3, Junb, Il17rd, Cep126, Pgls, Rhbdl3, Rapgef2, Podn, F3, Srek1, Ldb1, Smyd2, Cacng2, Tmeff2, Abhd6, Dmrta1, Irak4,
Miga2, Hecw2, Ube3a, Rbbp4, Fdx2, Nod1, Arl8b, Nelfcd, Astn2, Adcy5, Rab36, Lrrc58, Pim1, Pced1a, Kansl1, Phf21a, Alpl, Spmip7, Dusp5, Ppip5k1, Dedd, Basp1, Slc43a1, Cdh11, Dync1li2,
Sh3glb1, Neu1, Rgs7, Chkb, Prrt4, Wdr6, Dgke, Mrpl40, Chrm3, Etfb, Nectin3, Sqle, Ubqln4, Kcna2, Lpar1, Insig2, Slc22a17, Ankrd6, Vegfc, Vgll4, Ppp2r3a, Mpnd, Higd1a, Bri3, Itm2c, Nox4,
Ybx3, Dhtkd1, Map6, Slc4a2, Paqr7, Pde2a, Cyren, Dele1, Thra, Foxo3, Fosl2, Trim26, Rnf11, Dennd1b, Zmynd11, L2hgdh, Abr, Tulp3, Atp8b2, Osbp2, Cpne3, Ypel1, Sack1h, Tmem74b, Slc36a4,
Abi1, Ccm2, Rnaseh2b, Map3k20, Arhgef17, Disc1, Inpp4a, Kif16b, Atat1, Shisa4, Armc2, Myo6, Gpr156, Nptx1, Limch1, Itga8, Amigo2, Ccnyl1, Rassf8, Gpd2, Trim36, Ggnbp2, Xylb, Hint2, Cdc73,
Rbp4, Siva1, Ric1, Map3k8, Tcf3, Plcd3, Cbfa2t3, Glrx2, Lzts1, Macf1, Jund, Crhr2, Ctbp2, Rcl1, Ikzf3, Otulin, Cyc1, Arid4b, Gpc6, Slc2a3, Gstm5, Cep135, Clstn1, Trpm4, Nr2c1,
Plekhm3, Cdk8, Slc45a3, Eif4e3, Vldlr, Edem1, Rab15, Gulp1, Rnf217, P4ha1, Sncaip, Dmxl2, Atp1b3, Eef1a2, Zbtb14, Msrb2, Sez6, Mapk11, Atp1a3, Map2k6, Fhdc1, Sapcd2, Gucy1a2, Hmgxb3, Ppp6r1,
Plxnd1, Igf2bp3, Lancl1, Enox1, Akap7, Ap1b1, Pid1, Mov10, Otud6b, Itga3, Comt, Fhl1, Ostf1, Larp6, Aplp1, Ntn1, Mmp15, Bcl7a, Marchf10, Cdh4, Hmgcr, Ap3m2, Casp9, Vcan, Mylip,
Lbr, Stox2, Glrb, Cetn3, Kirrel3, Slc41a1, Pde4d, Rpp14, Cnst, Kif21a, Pctp, Tdrd3, Fnbp1, Eda, Ctnnb1, Mtfr1, Fbxw11, Nub1, Rfx7, Rflnb, Gdpd1, Susd6, Adam23, Rif1, Avpr1a,
Dlx2, Pimreg, Pon2, Septin5, Isoc1, Wdr17, Rasgrp1, Extl2, Arid1b, Rnf38, Pigc, Anapc15, Nr3c1, Crem, Ghsr, Shisa6, Lrrc24, Fads2, Rgs12, Elovl1, Rab4a, Tspan2, Wwc2, Nrf1, Sirt1,
Cdk9, Kpna4, Ddah1, Tacc1, Abhd12, Abhd2, Rasa3, Rilpl1, Cep70, Rgs8, Fgf12, Lsm1, Kcnb2, Aldh9a1, Fndc1, Dgki, Parp12, Slc12a2, Arhgap28, Rwdd3, Rcbtb2, Greb1l, Htr7, Sertad2, Kif1a,
Esr1, Hscb, Mybl1, B3gnt2, B4galt7, Hes6, Mettl17, Tmem70, Akap11, Umad1, Sesn3, Stk33, Ecsit, Capns1, Sec23a, Adar, Fstl1, Ldlrad3, Myl6b, Zdhhc7, Gpr68, Ythdf3, Ap1m1, Apcdd1, Polr3b,
Phc1, Ola1, Ecpas, Brd7, Cadps, Gemin2, Tusc1, Elfn2, Ttc9, Grip1, Slc25a13, Cacna1c, Npas2, Rfk, Bcar1, Mvd, Anp32a, Ank1, Cabp1, Tmem126b, Igdcc4, Pdlim7, Ccnd2, Qtman, Rsad1,
Slc60a1, Akr1a1, Ehd1, Scamp2, Slc30a1, Cxcl14, Heg1, Ppip5k2, Mtpap, Aatk, Dpp4, Cul4b, Cnnm4, Tiam1, Tmem215, Gsg1l, Ndufb5, Rims1, Smim7, Arhgap20, Tnrc6c, Noc2l, Mical2, Rhbdf1, Fam43a,
Bcl9, Dennd2a, Ncor1, Plekhh2, Neo1, Bahcc1, Ptms, Kcp, Usp8, Epb41l4b, Patz1, Cdh20, Lin28a, Zfand6, Cd83, Anks1b, Cntln, Hbegf, Epha4, Zbtb38, Ifnar1, Rims2, Slc35f5, Ap4b1, Txlna,
Atf7, Scaf11, Wrnip1, Tspan33, Cggbp1, Eif4a1, Acadm, Aard, Nfib, Pknox1, Dnmbp, Plekha3, Trerf1, Acad10, Pdk1, Pcbd2, Cacul1, Atoh8, Rcan1, Rcn1, Lekr1, Dock10, Afg1l, Pde5a, Esco1, Sbf2,
Abcd3, Bend7, Plppr5, Cbfb, Tspan5, Rasgef1b, Sacm1l, Cln5, Kat6b, Tshz1, Cox8a, Tcf4, L3hypdh, Igfbp7, Klhl15, Pcyt1a, Hectd2, Hspd1, Nckap5, Alad, Trim3, Wdsub1, Smad2, Fam20c, Mvb12a,
Tbkbp1, Arf4, Prkcb, Adam22, Tmem63b, Hmgb2, Lratd1, Tbc1d8, Rbbp8, Lysmd3, Bmp2, Aamp, Cfap99, Nherf2, Klf10, Spindoc, Adam11, Epha7, Myo10, Tmem259, Tesk2, Memo1, Rara, Top1mt, Rhobtb1,
Adgra3, Sh2b2, Fam161a, Hebp2, Rundc3b, Glmn, Slc25a27, Pou3f2, Cflar, Itsn1, Zdhhc14, Nr2c2, Zbtb7a, Epb41l2, Xpot, Adora2b, Odf2, Ing2, Plau, Ptpdc1, Aebp2, Creld1, Nhsl1, Mertk, Vamp1,
Tbc1d5, Khdrbs2, Wnt2b, Tafa5, Tmem256, Mmaa, Ets2, Pacsin1, Ydjc, Adnp, Tyw5, Ckb, Klhl25, Cmas, Fastkd3, Cbarp, Card19, Nrcam, Ivns1abp, Hs2st1, Mtcl2, Slc35f3, Reps1, Crppa, Rarres1,
Rasef, Hacl2, Vegfa, E2f3, Lcorl, Tspyl5, Ccdc106, Prickle1, Eno1, Anks3, Emb, Nisch, Phf2, Fzd9, Cacna1g, Dlgap3, Nebl, Cluh, Snx14, Samd1, Shcbp1l, Afdn, Ahcy, Ttc34, Armc3,
Alkbh7, Avl9, Acsl4, Tnfrsf11a, Dcc, Zmym3, Nt5dc3, Pole, Map4k4, Mlycd, Cnot2, Ndufs1, Clstn2, Rasgrf2, Rab4b, E2f1, Pknox2, Cd2ap, Nfatc4, Hey1, Maged1, Dop1b, Sorcs1, Vav3, Ube2q1,
S100pbp, Scn1b, Wscd1, Cacna1h, Hivep1, Smndc1, Ndfip1, Hacd1, Btf3, Pds5a, Gsto1, Dusp28, Vasp, Ism1, Ret, Tex264, Pam, Zbtb44, Pitpnm2, Rnf5, Sccpdh, Amn, Gnaq, Dennd4a, Nelfb,
Mgll, Bnc1, Vsig10, Eps15, Mrpl53, Ryr3, Eml1, Snx22, Sox8, Aadat, Myorg, Slc25a4, Cgrrf1, Psmb10, Elp1, Ate1, Jakmip1, Scn3b, Scube3, Prtn3, Rtbdn, Ptchd1, Gpr75, Cct7, Hs3st2,
Ninj1, Lmf1, Ttc38, Sptbn4, Rabep1, Rnf115, Wnt16, Lrrc41, Nfkbiz, Zxdc, Twf2, Gnpda1, Ppp2r2b, Hagh, Cpne5, Rhno1, Cnp, Nmnat2, Pgap2, Kcnma1, Slc9a7, Ptpru, Fam241a, Src, Cops7a,
Creg1, Pcsk5, Dpy19l1, Emx1, Poc1b, Rspo2, E2f2, Ppm1e, Utrn, Echdc3, Gng12, Hnrnpk, Mtdh, Prkcd, Aldh1b1, Rusc2, Kazn, Mesd, Frmd4b, Fam184a, Fktn, Xpo6, Ankrd9, Nit2, Ptgfrn,
Rngtt, Rgs9bp, Rpp40, Zbtb4, Frs3, Kpna1, Ranbp10, Thap1, Lrrc7, Micos10, Ptar1, Tdg, Mkks, Mmp16, Mrrf, Arfip1, Itpa, Sox13, Triobp, Maml3, Tagln3, Ttl, Ly6h, Tcerg1l, Pdcd2,
Slc2a13, Rb1, Katnal1, Septin10, Tmem9b, Spock1, Pde4b, Gpc1, Parn, Senp7, Tut4, Lyrm7, Lhx2, Fgfr3, Acp6, Ubald1, Kcnc1, Ubtd1, Slc24a3, Asap1, Cabin1, Lgalsl, Cep170, Atp8a1, Ifnar2,
Syde2, Tox2, Elovl4, Tmsb10, Tmem132e, Hspa13, Mbd1, Pcm1, Mlxipl, Stbd1, Chst9, Rell1, Cnih2, Carnmt1, Rnf111, Atg4b, Glrx3, Sntg1, Tab2, Ncor2, Gng10, Iglon5, Nfxl1, Olfm1, Sys1, Elmod1,
Tent5d, Gart, Tkt, Glis3, Sertad4, Wdr1, Nr4a2, Unc5c, Triqk, Epop, Wipi1, Lrp11, G3bp1, Letmd1, Ripply2, Hcn4, Kcnk10, Lrfn1, Mpped2, Tbl1xr1, Camsap3, Klf15, Erich2, Cnot6l, Cdkl1,
Tshz3, Cap1, Vps54, Caprin1, Mturn, Rps6ka4, Snx16, Gnl1, Nadk2, Dgkq, Stag1, Arhgef25, Nacc2, Tmem248, Ltk, Rrn3, Tle1, Galnt12, Myh10, Zbtb41, Tmed1, Fam193b, Zcchc3, Ttpa, Nr2f6,
Cygb, Serp2, Bcl2l2, Slitrk3, Ankrd40, Zfand2a, Dazl, Rrm2b, Ebag9, Cgn, Tspan9, Ror2, Rora, Nin, Rras, Ddx25, Znrf2, Mpp2, Mical3, Rcor3, Shld2, Prickle2, Enpp1, Faap100, Cdh23, Disp1,
Nsmaf, Ttc39b, Sarm1, Map4, Dnajc1, Gzf1, Slc25a15, Plpbp, Tada3, Ppp6r2, Rcc1, Usp16, Ube2f, Sh3rf3, Map3k10, Syndig1l, Xpo4, Tmtc4, Adamts20, Trhde, Stx7, Slc1a6, Cbx3, Pex16, Samhd1,
Bmper, Pip4k2a, Gosr1, Klhdc8a, Nlgn1, Uggt2, Klf7, Dusp15, Dclk2, Oaf, Samd14, Mospd3, Bcor, Epas1, Opcml, Srpk2, Ankrd33b, Scube1, Dock3, Elf1, Wnt7a, Cox15, Mrps33, Fkbp4, Rsbn1,
Retreg2, Mcfd2, Slc20a1, Ptprn2, Adh5, Akap8l, Tbc1d16, Mdfi, Tmem150c, Ccdc112, Foxp1, Rab40b, Batf3, Ppfia3, Chac1, Cdyl2, Ralgapa2, Stambpl1, Gspt1, Cnbd2, Ei24, Plppr1, Hibch, Hectd1, Trak1,
Ckap4, Sbf1, Rrp8, Seh1l, Arhgap29, Fam185a, Hmgn3, Chsy1, Golga1, Ism2, Ptpn2, Kank3, Pank4, Gpd1l, Snx24, Kcnd3, Fbxo30, Nubp1, Agfg1, Xrcc6, Paxx, Acot4, Ccdc163, Phldb2, Zbtb43,
Suco, Spaca6, Ptger4, Spats2, Prdm2, Pld1, Chic2, Spata1, Hnrnpul1, Camk4, Ing5, Usp43, Cobll1, Dpyd, Mta2, Lrp12, Chrd, Stxbp6, Mras, Nr5a2, Slc10a4, Mrpl41, Ankrd13d, Ccdc69, Fyttd1,
Camk2b, Abcc5, Oxct1, Fibcd1, Tapbp, Bcl7c, Pdlim4, Aqp11, Pyurf, Mtmr3, Megf11, Kcnk12, Aurkaip1, Birc6, Kctd7, Fbln1, Ly6e, Dab2, Ubash3b, St8sia2, Dstn, Pak1, Pkn1, Zfhx2, Adrb1, Wac,
Sox11, Echdc1, Tm6sf1, Dnajc11, Vopp1, Crtac1, Popdc1, Opn3, Etfdh, Eif5b, Sirt5, Ttll4, Ppan, Rai14, Ccno, Hspa12a, Dyrk2, Ankhd1, Ak5, Rnf227, Rasgrp2, Ccdc43, Lix1l, Grm8, Mtss1,
Reep1, Itgb1, Satb1, Cln8, Disp3, Disp2, Napb, Rev1, Pnma2, Sdccag8, Trmt1l, Gpx4, Pkig, Dact1, Coa5, Trappc12, Coch, Rnf14, Myrip, Ssr1, Lrp8, Kbtbd12, Tm9sf3, Creb5, Kcnh4,
Plekha8, Pygl, Ipmk, Gclm, Golph3, Tmem229b, Nectin1, Ccdc50, Syde1, Fgf3, Gpcpd1, Ccnjl, Vwc2, Calm1, Toe1, Etfa, Lancl3, Tmem108, Foxo6, Shank1, Otud1, Nol4l, Trim62, Hspa4l, Tpcn1,
Ntrk3, Lrrn1, Neto1, Frrs1l, Irx2, Itga6, Usp32, Bcl11a, Slc25a36, Ptpn5, Itpr2, Scnn1g, Soat1, Rab32, Smarcc2, Dapk1, Stx17, Pbx3, Doc2a, Tgfa, Nptx2, Nrp1, Man1a2, Il10rb, Stk38,
Lrp5, Qrsl1, Rgma, Fgf5, Tpp2, Trim2, Trrap, Atp13a2, Zbed4, Tmod3, Hdac7, Ccna1, Mapk6, Kcnab2, Fbxo44, Amer3, Dzip1, Lasp1, Cacna1a, Hpca, Rnf31, Sstr2, Shisa3, Rgl1, Agtpbp1, Pdgfa,
Tfap2c, Ttc14, Adk, Mmadhc, Pom121l2, Btbd17, Usp46, Nxn, Otud4, Setd2, Emilin2, Pcolce2, Bach1, Rnft1, N4bp1, Rpl8, Prxl2c, Setd7, Vmac, Ctnnal1, Phldb1, Rassf5, Slc29a1, Gpr153, Arl4a,
Akt3, Klc2, Grb14, Zswim8, Il1rap, Naxd, Btrc, Kcng1, Ptprm, Atp9a, Xpnpep1, Mon2, Gucy1a1, Ntsr2, Rab43, Specc1l, Slbp, Ptp4a3, Myo1e, Kcnn1, Myt1, Dusp23, Fat4, Cyp46a1, Tmem141,
Pdp2, Ssbp4, Arrdc1, Pitrm1, Ptk2, Uchl1, Pde1b, Wsb2, Ttc9b, Mrps6, Dnajb2, Cdkn1c, Ywhaz, Retreg1, Usb1, Ptpn23, Apc, Fasn, Col5a1, Gabrg3, Stc2, Cdc37l1, Fkbp8, Gmds, Ahr,
Nrp2, Lgi2, Ccdc138, Cd320, Chn2, Hgsnat, Galc, Adcy7, Rap1gap2, Fam53b, Ippk, Kif17, Ogfrl1, Sh3pxd2a, Usp34, Dennd4c, Mark1, Pbx1, Stxbp5l, Igsf11, Scrn1, Hunk, Shb, Eml3, Ccdc71l,
Sh3bp4, Jph1, Trim45, Ifit2, Tomm34, Pnpo, Carhsp1, Dnajc6, Atf3, Lamtor1, Pts, Actn2, Usp1, Cebpa, Kctd15, Tmbim4, Abhd11, Tent5a, Etnk2, Gng3, Pigs, Lrp3, Tyk2, Atp7b, Pde4a,
Tmem44, Mpp3, Appl1, Poglut3, Wdr75, Ikbkb, Mapk8ip2, Ets1, Itpka, Arhgap44, Nabp2, Leprotl1, Ppp1r3d, Epo, Lrp2, Srsf11, Erp29, Otud7b, Rnf180, Shank3, Tmem170b, Ergic1, Gadd45a, Me3, Nkain3,
Actr3, Tmem160, Rcn2, Atp11b, Tango6, Usp53, Lysmd2, Htatsf1, Slc4a3, Itfg2, Diras1, C2cd2, Stmn1, Pradc1, Pcgf2, Cdh2, Dscam, Prkag2, Slc39a6, Slc6a17, Tob1, Polr1d, Ppp1r9a, Rassf1, Sema3f,
Kcnq5, Azi2, Rars2, Asap2, Pheta1, Mblac2, Armh1, Specc1, Sv2a, Dhx57, Sel1l3, Rbm4b, Rdx, Bri3bp, Mdga2, Mef2a, Slc3a2, Gnptab, Srxn1, Bbx, Osbpl10, Col15a1, B4galnt4, Dnm1l, Naglu,
Lama5, Tent5c, Foxk2, Commd6, Lipg, Ahdc1, Zkscan2, Atxn7l3, Tnk2, Crlf3, Sf3b2, Fbxo34, Prmt6, Kdelr2, Cuedc1, Hmgn2, Foxp4, Arfgef1, Csmd1, Pcbp4, Camkk2, Ptprs, Rprm, Slc35a3, Sh3gl2,
Mzt1, Spryd7, Chd9, Cndp2, Eloc, Agbl4, Dcun1d4, Fbxo41, Rpl15, Slc24a2, Cobl, Nav1, Gramd4, Ccdc47, Borcs6, Coa7, Kcna3, Eif2ak1, Pfn2, Plekhb2, Nek9, Elovl5, Dhx32, Mapk8ip1, Stk3,
Jak1, Nuak2, Gtf2ird2, Pm20d2, Txnrd3, Syt3, Tor1aip1, Zmat4, Prr36, Ralgds, Ano1, Gnai3, Psip1, Orai3, Usp3, Tdrp, Pacs1, Ipo8, Wnt5b, Ntan1, Zfp69, Slc16a10, Mllt3, Nol12, Pkib,
Atg4d, Rnf150, Mamld1, Fbxo6, Rbpms, Cdc42bpb, Dus3l, Pam16, Gpr63, Fam169a, Cmtm8, Cdkn2d, Ano8, Nkain4, Dipk2a, Satb2, Lins1, Spats2l, Marchf3, Lypd6, Rab30, Atpsckmt, Ralgapa1, Capzb, Cdk5r1,
Sh3rf1, Crip2, Nrg1, Ddb1, Kdm5b, Fmn2, Sos1, Marchf8, Sgpp1, Mtmr10, Tnrc18, Lrfn3, Ust, Bnip2, Dhx29, Zfand4, Ago2, Lin28b, Ell2, Wbp1, Faf1, Rnf125, Setx, Sfr1, Psmd13,
Nfic, Tmem229a, Ogdhl, Acer2, Adamts17, Fam78b, Bcat1, Dlgap1, Nkd1, Fkrp, Crtc3, Pclo, Lmln, Il7, Amer2, Brd2, Spg7, Atg4c, Nxph1, Dct, Nudt9, Osbpl5, Snx7, Fam151b, Arih1,
Tmem121b, Ppp2r2c, Nsg2, Tmcc2, Gldn, Tcaf1, Fam135b, Pdia5, Lactb2, Nrg2, Mettl5, Pomgnt2, Pla2g6, Nbn, Vdac3, Sirpa, Rnft2, Mrpl33, Pde3a, Cisd2, Cav1, Dvl3, Igdcc3, Nphp3, Mast3,
Ccnl1, Dis3l, Rapgef3, Tom1l2, Slk, Sox5, Stoml2, Bach2, Dsg2, Jpt2, Ranbp17, Tob2, Sned1, Raph1, Acss1, Dcp2, Ppfibp1, Etv6, Garem2, Ppa2, Cacna2d1, Slmap, Exd2, Nsd3, Srcin1,
Map4k3, Snx25, Dek, Usp37, Gch1, Degs1, Spire2, Pcdh19, D2hgdh, Abhd3, Traf4, Cdo1, Nfe2l3, Sec11a, Glg1, Kif2a, Mmd, Slc44a5, Ankrd34b, Rbm43, Tex9, Ankrd37, Frs2, Snai1, Optn,
Vapb, Trim13, Arl10, Tank, Pbx2, Rnf146, Hat1, Adck2, Kcnj3, Ccdc30, Nudcd2, Sun1, Meis2, Lmo1, Cyth1, Arpp19, Myo1b, Zdhhc8, Fam98c, Rreb1, Sufu, Aff1, Clip1, Rasl10b, Dnm1,
Lrrfip1, Zeb1, Fstl5, Ehd3, Rufy2, B3gat3, Siah2, Unc119, Dffb, Hyi, Csrp2, Fbxl19, Paxip1, Eva1c, Npr2, Spsb4, Tjp1, Tmem50b, Klf12, Ptdss1, Rheb, Prpf40b, Asxl1, Pik3r3, Lamc1,
Sltm, Tmem192, Wtip, Kctd9, Zcchc7, Efna5, Lipt2, Tenm4, P2ry1, Fras1, Wasf1, Atrnl1, Gdf1, Fkbp5, Zhx3, Erbin, Gpsm1, Tmem135, Erp44, St8sia5, Rxrb, Zbtb21, Stk39, Aak1, Prkcq,
Slc41a2, Tent4b, Plxnb1, Lsamp, Grina, Oxsm, Sema4c, Hecw1, Senp1, Ypel3, Zfyve21, Add2, Pard3b, Kcmf1, Cdk2ap2, Grik2, Baiap2, Map3k9, Cyb5r4, Ubxn8, Zbtb7b, Snx30, Trappc10, Entpd7, Atf7ip2,
Sgk3, Dbf4, Txnl4b, Neurod1, Atg9b, St8sia1, Ppp1r14a, Serac1, Zfat, Dcun1d3, Hipk3, Hint3, Mpv17l, Lsm4, Rbm24, Rpl35, G2e3, Crkl, Casp7, Rap1gds1, Mapk14, Tesmin, Galnt16, Dlk1, Lrrc75b,
Hdac3, Cfap97, Cxxc5, Msl3, Rab12, Ndufb7, Lsm6, Pex5, Frmd6, Grtp1, Phf21b, Fzd2, Ahi1, Cdk14, Stxbp3, Sdk2, Borcs5
